Relations of Homo sapiens TBXT in MSigDB transcription factor motif sets, through Pathway Commons

TBXT has its expression controlled by HNF1A; LEF1 [PMID 10617567, 10704849, 17068183, 18042803, 18550259, 18729794 and 4 more]; PAX2; TCF4; TEAD1.